# RING1 (ring finger protein 1)

Organism: Homo sapiens
Source: RegNetwork

Targets (12):
- PHC1 (polyhomeotic homolog 1)
- FHL1 (four and a half LIM domains 1)
- RING1 (ring finger protein 1)
- ELAC2 (elaC ribonuclease Z 2)
- CBX4 (chromobox 4)
- RNF2 (ring finger protein 2)
- E2F6 (E2F transcription factor 6)
- CBX7 (chromobox 7)
- BMI1 (BMI1 proto-oncogene, polycomb ring finger)
- CBX8 (chromobox 8)
- RYBP (RING1 and YY1 binding protein)
- RB1 (RB transcriptional corepressor 1)
